Organism: Homo sapiens
Source: Gene Ontology annotations
Aspect: molecular function
Evidence codes: IDA direct assay

Genes annotated directly (4):
- BLM (BLM RecQ like helicase): enables, IDA (part of telomeric D-loop disassembly) PMID:19734539
- POT1 (protection of telomeres 1): enables, IDA PMID:19734539
- RECQL4 (RecQ like helicase 4): enables, IDA PMID:22039056
- WRN (WRN RecQ like helicase): enables, IDA (part of telomeric D-loop disassembly) PMID:19734539; IDA (occurs in chromosome, telomeric region; part of telomeric D-loop disassembly) PMID:26420422

GO term: telomeric D-loop binding
Binding to a telomeric D-loop. A telomeric D-loop is a three-stranded DNA displacement loop that forms at the site where the telomeric 3' single-stranded DNA overhang (formed of the repeat sequence TTAGGG in mammals) is tucked back inside the double-stranded component of telomeric DNA molecule, thus forming a t-loop or telomeric-loop and protecting the chromosome terminus.
Identifier: GO:0061821
Synonyms: telomeric Displacement-loop binding
Parent terms: is a D-loop DNA binding
